Organism: Macaca mulatta
Source: Gene Ontology annotations
Aspect: molecular function
Evidence codes: IEA electronic annotation

Genes annotated directly (1):
- BPHL (biphenyl hydrolase like): enables, IEA

GO term: alpha-amino-acid esterase activity
Catalysis of the reaction: an alpha-amino acid ester + H2O = an alpha-amino acid + an alcohol.
Identifier: GO:0047658
Synonyms: a-amino-acid esterase activity
Parent terms: is a carboxylic ester hydrolase activity
